# SMAD4 (SMAD family member 4)

Organism: Homo sapiens
Source: ChEA3, ReMap ChIP-seq library
Content: genes near the strongest ChIP-seq peaks of the factor, merged over experiments

Putative targets (1445):
NODAL, LEFTY2, PYCR2, MIR6741, LEFTY1, ID1, MIR3193, CRIPTO, MIR375, ID3, PANCR, CRYBA2, SMAD7, LRRC2, MIXL1, TBX3, RNU6-384P, NKILA, CER1, PMEPA1, FEV, MIR548B, AXIN2, GSC, DIAPH3,
SMAD6, GPC6, TMEM63A, FGF8, BCL11B, DUSP6, HM13-AS1, ROR2, CCDC92, ZNF664, RFLNA, NPM3, MIR4472-2, GAS2L1, MIR99B, MIRLET7E, SPSB4, MIR125A, SPACA6, DLGAP1-AS2, SPACA6-AS1, LINC00608, RUNX1T1, MDS2, RPRM,
LRRC2-AS1, KDM6B, SOX12, EOMES, TSKU, CCN1, ST3GAL2, RAB17, NOTCH3, SIPA1L2, RNF130, DDAH1, DLGAP1-AS1, HEXB, LINC02084, IER2, STX10, ENC1, PPP1R14A, RNU6-23P, ROR1, BAMBI, GADD45G, MIR9-1HG, RN7SL356P,
SOCS2-AS1, NCOA1, SOCS2, SMAD3, RASL10A, LINC01629, MECOM, FGF17, MIR3158-1, PPP1R16B, DIAPH3-AS2, NRP2, RNU6-406P, MIR5787, MIR2117, MIR2117HG, E2F2, GNAI2, DMTN, ZNF846, HMGA1, VCAM1, MNT, PITX2, GPR78,
ID4, GUK1, MIR4530, ZFP36, PLEKHG2, BNIP2, RNU6-1165P, FZD8, TMEM88, RNF213, SPINT2, MRPL55, MIR4683, FCSK, LINC00862, ANKK1, PALD1, SLC34A2, TAGLN2, RCOR2, HM13, HTR6, C1orf35, MIR6795, SEZ6,
MIR6835, MIR9-1, PAK1, PRAG1, GLT1D1, CYB5D1, GATA6, NRSN2, EPHB3, ATP1A1-AS1, GATA6-AS1, LINC01883, RNU6-1067P, BMPER, CCDC97, SFTA3, EIF4EBP2, ETS1, LCA5L, SH3BGR, MIR6508, NRSN2-AS1, ETV7, RCAN2, GPC4,
RN7SL215P, WBP1, INO80B-WBP1, INO80B, RNU6-971P, FGD4, SEC22A, RTKN, TMPRSS6, LINC01331, ARHGEF40, NDRG2, PGM3, RNF208, CYSRT1, RNF224, RNY4P28, LINC01840, RWDD2A, RNU6-817P, HES6, BHLHE40-AS1, ID2, SKIL, PLK3,
SPIN1, GJB5, VDAC1, IL17RD, USP53, TSC22D1, HOXB7, TIPARP-AS1, SAMD1, UQCRHL, LINC01003, MEX3B, MAP3K3, BHLHE40, JADE1, KLF10, GADD45B, MIR196A1, TSC22D1-AS1, LINC01607, HEY1, MXI1, MIR3613, LINC01011, NQO2,
CDC37, TIPARP, C5orf63, STAG1, SGCA, SAMD11, CDK6, TSPAN8, PTPRM, LINC00261, KRAS, TLE2, TRIM13, HES1, RNU6-230P, HOXB-AS4, CMTM3, RNU6-702P, AMPD3, ANKDD1A, FOXO3, PCK2, ID2-AS1, MIR3620, SPRED2,
KCNC4-DT, NUAK1, HOXB9, TFAP2A, KCNC4, RN7SKP75, NOG, SOCS3, LGR5, ACBD3, SLC34A3, NKX2-1-AS1, PDGFRA, GJB4, CASC15, IQCF3, GREB1, RHOF, TRIB1, NTMT1, NAA40, RNU7-137P, RNU6-565P, CCDC194, SPATA18,
LINC01089, TSPAN5, ZMIZ1-AS1, ZMIZ1, DACT1, C19orf67, SETD1B, PDE4A, RAB25, USP3, LINC02086, AQP4-AS1, LAPTM4B, CDH2, MOGS, POLL, SLAMF1, GJC2, SMIM29, SOX21-AS1, LRTM1, SOX21, PTPRU, FOXA2, BMPR2,
HOXB13, NKX2-1, RNA5SP222, DDIT4, KCTD1, MEX3A, RNU5D-2P, DRAP1, RNU6-842P, MED29, C11orf68, TMEM91, SVEP1, PAF1, CDK5R2, FAM171A1, LMNA, LINC02480, PKHD1L1, BRWD1-AS2, NR4A3, SLC16A5, DDIT4-AS1, DYNLT4, HOXB8,
MYOSLID, LINC01438, SLC1A1, CD300E, L1TD1, PIM1, BRWD1-AS1, MIR3185, BOD1L2, MMP9, RNASE8, RDX, PRKCQ, PRKCQ-AS1, ACOXL, PRAC2, DUSP29, RNU6-440P, GADD45A, C9orf50, PRAC1, LINC01700, MIR3175, PRDM1, LINC00543,
CCDC182, SLC12A5, PLD5, RNU6-715P, NDOR1, CCKBR, TMEM203, PARD3, NPM2, ADM, TPM1-AS, SLC12A5-AS1, FOXB1, LINC03040, SNORD125, BTBD19, LINC02285, RN7SKP114, TFAP2A-AS1, NEDD9, RN7SL39P, LHPP, TPM1, PARD3-DT, LINC00391,
UBE2D2, MIR371A, SOX14, CFAP45, ADAM29, MECR, MIR4259, GLRA3, MIR372, LBR, PREX1, TPRN, ADGRF2P, CHD2, BRWD1, LRRFIP1, NKX1-2, GLI1, SGCB, RNU6-580P, RN7SL11P, TMEM200B, CDX2, UBAP2, ZIC2,
MIR5689HG, BST2, BISPR, ZNF148, MVB12A, MIR373, CXCR4, RN7SL585P, CHIC2, RNU6-892P, RARA-AS1, RARA, TGFB1, TRIM56, HOXB6, CFAP77, LINC00518, HOXB3, ACHE, FHOD1, FGF1, FLNB, AKAP13, RAI1, MIR7706,
SPRY4, BAG3, MIR7110, KLF6, LMX1B, MIR5092, CD8A, LINC01732, MIR3615, NHERF1, SP8, EGFLAM-AS3, EFCAB14, SPRY4-AS1, RN7SL40P, LARGE1, UFSP1, LINC02122, FAM78B, ZIC5, PPP1R9B, ABCB11, DACT2, RNA5SP75, DNAJB12,
TTF1, RNU1-94P, RN7SL180P, NUDT19, HABP2, RNU6-98P, ZNF775, SEMA3B-AS1, MIR5588, GFPT2, ZBTB25, LINC00598, MIR6772, PAQR5, SEMA3B, REPIN1, C13orf42, MIR1204, CNDP2, TRMT9B, ITGB6, BEST4, FNBP1L, RNU6-165P, SLC25A51,
RN7SL63P, SMCR2, RN7SKP121, ZBTB1, MIR4648, MIR3649, FOSL1, ADAMTS18, LAMTOR2, HNF4A, PSMB5, PSMB11, MIR33B, MARS1, MIR6777, LINC02221, NOC2L, MRPL53, LINC00963, UBQLN4, AADAT, INO80C, MIR5689, MLLT10, COX4I2,
IL17RA, PAX7, SETBP1, SPRY2, CDH24, E2F3, LINC01775, ERI1, ADD1, EIF4B, BEST2, GALNT10, SREBF1, SKIDA1, RN7SKP279, GNA13, IQCF6, KCNJ10, LINC01210, PVT1, LAMTOR1, RNU6-232P, LINC02454, SLC15A4, ACOX1,
ZNF555, TEN1-CDK3, TEN1, ZNF532, SLC38A3, CD99L2, DPF1, CARNMT1-AS1, RN7SKP90, C9orf40, TCF7L1, PRELID3A, MIRLET7I, LINC01465, HOXB5, KLHL17, ADA2, ZCCHC3, CHASERR, TOP3B, LPAR1, SERPINB6, RNU6-61P, FZD2, SACK1F,
TFAP4, KCNQ1OT1, AMOTL2, EPHA2, RN7SL121P, DHX8, LINC01900, RN7SL34P, ARMC7, TOB1-AS1, WDR54, DCSTAMP, RNU6-1109P, C19orf53, C2orf81, RN7SL236P, CLDN24, MIR3116-1, SERP2, EFCAB14-AS1, SRRT, SPTAN1, TMEM63C, RNU4-10P, TOB1,
LIN7B, PPP2R5A, ATPAF1, DHRS3, AADACL4, CIPC, ZDHHC22, SANBR, WDR25, TDRD12, RNU4ATAC6P, WARS1, KLF7, MIR613, ATP5F1EP2, FGFR3, TUBB4B, HDGF, PRCC, CBX7, SHISAL2A, LINC02435, PDIK1L, LINC02413, MIR519A2,
TMEM14A, MIR6815, ZNF354A, SOWAHC, IFT52, RGS5, PARL, IFNGR1, ARF1, SNX18, HIPK1-AS1, SYN2, ARL6IP1, UROD, KANK2, TNFRSF12A, CAV1, GCC2-AS1, DNAJB2, WTIP, KIT, NEMP2, SEPTIN10, SLC35F3, OTULINL,
MIR1915HG, LINC01983, MCUR1, B3GNT9, TGFA, PHIP, CAPRIN2, USP34, MIR1249, KANSL1L, SIVA1, NECTIN3-AS1, CACNA2D1, SETD2, KCTD15, PNMA1, TCP11L1, TSEN54, MRPL2, CTCF, RCL1, ARRDC1, HNRNPLL, TMEFF1, BNC2-AS1,
LIMS1, LHX4, GLYR1, ANKRD50, KCNMB4, ARHGAP28, KIF9-AS1, NPFFR2, WDFY3, DIPK1A, MED12L, MIR7845, LNPEP, MIR3665, SLAIN1, SYDE2, REST, MBOAT2, HIPK1, SYNDIG1, IRX5, ULK2, PTF1A, NHSL1, OXTR,
SOX11, TMEM181, COPS8, MIR1915, LLGL1, SLC16A1-AS1, UGDH-AS1, TRDMT1, FOXP2, PLEKHA5, JMJD1C-AS1, MARK4, RANBP9, MRPL41, LARP1B, GNAL, EDIL3, PPP1R21, GEMIN7, HSBP1L1, CASKIN2, ESRP1, MIR4684, MIR1199, RNU7-129P,
BEND4, SIX5, NTNG1, IL11, UGDH, INHBE, SATB2-AS1, FGF9, PRTG, NFE2L2, SMIM8, FER, NEDD4L, LINC01248, UNC80, AGPS, ANAPC15, STAU2, HECTD3, UBN1, TSPAN18, SLC27A6, PKDCC, CCDC177, CNN2,
HECTD2, KCNRG, CYB561, WDFY3-AS2, SLC16A1, BLOC1S6, GPT2, CRNDE, BMP7, DENND2B, AKIP1, KDM5B, PNPLA7, CTDSP1, ASCL2, HEY2, TUBA4A, RNU6-1031P, MYLK-AS1, MIR4729, LINC01102, TLE6, FRMPD1, PCAT6, UNC5C,
SCOC, LINC01985, CCL2, POU2F3, RNU7-88P, C19orf73, ORAI1, LINC01979, PRICKLE2-AS2, NECTIN3, ST6GAL1, PPFIA3, SFRP2, LINC01124, HACD2, HEG1, ATIC, SCNN1B, RNASE7, MIR516A2, ANKFY1, SP5, CLDN6, FGFR4, TNS2,
MIR4448, RNU6-174P, MISP3, FOLR3, CLDN22, SOAT1, NEAT1, RASL11B, LOX, NEURL1B, MDN1, LAMC3, MIR578, NAMA, MYC, LINC01767, NUMA1, MIR1181, KBTBD2, DM1-AS, P2RX4, SERINC3, EIPR1-IT1, COL9A2, MSRB2,
BCL11A, FOXJ3, CGB7, ETFB, CCND1, STX12, RN7SL549P, MIR6875, ZDHHC21, MIAT, VAMP5, VENTX, LRTOMT, IGSF9, CACNA1D, SLC25A48, NUDT2, MTCL3, LINC01344, ZNF827, RN7SL30P, PLVAP, AFF4, ERI3-IT1, SPOCK3,
USP2, RFX4, ZBTB18, USP2-AS1, MACROH2A1, GRHL3, MYO1B, SOD1, LINC01154, C6orf58, RNU6-1041P, KCNA7, RN7SL708P, SNRNP70, LMNB2, LINC01934, CASC11, MALINC1, PURA, CTF1, ZNF296, GAD2, TEAD1, PET117, FOXK1,
ACKR3, CADM1, NDST2, FAM162A, R3HDML, AKAP19, LINC02298, PPM1N, TMEM185A, MRPS15, SIDT2, PKP2, RTN2, UNKL, UQCC4, HNRNPUL1, MRI1, MSX2, SHOX2, RSRC1, WNK1, PCAT18, MIR762HG, EHHADH, CLDND2,
RRP15, MIR4519, TNFRSF11B, TMEM270, ZMYND19, DPH7, KAT14, LINC00410, CASC18, GUCA2A, TEKT3, CUL4A, FAM168A, EPB41L1, ARHGAP9, IRS1, TRIP6, RNA5SP137, WT1, SMAP1, IRF2BP1, ODF1, WT1-AS, GRIK2, LINC01926,
PCID2, ARHGEF19-AS1, SMAD2, MSMB, RAB33A, SSNA1, MIR9-2, MIR1203, AJAP1, MIX23, HOXD13, BCR, TRIB3, DDX47, ANAPC2, KRT36, TDRD7, LINC00237, RNU7-79P, ILK, BCL7C, RRP8, GLIPR1L1, PGAP3, PLCE1-AS2,
FOXI1, EFHD2, ST8SIA6-AS1, IQCJ-SCHIP1-AS1, PFDN4, HRK, TSN, VCAN, TAF10, FOXCUT, AGFG2, PLEKHG4, EVX2, PTGER2, SNORA20B, UTF1, MIR212, MIR132, HIC1, LRFN4, CGB8, NIFK, LUZP1, RPS16, S100A10,
RN7SL461P, OTX2, OTX2-AS1, RNU6-1204P, HROB, SIK2, MCTP2, RNU6-304P, ENO1, ENO1-AS1, SBF1, MAP3K13, CCDC50, ANKRD6, MEF2C-AS2, ZFP36L2, RBM20, MRC2, RNU7-124P, SLC9A5, RNU5E-6P, PRRT4, CIRBP, NUAK2, E2F6,
ALPK2, NAT9, MAP3K8, EFNB2, HS3ST1, TXN2, SLC38A12, NTF4, RN7SL263P, SUPT5H, MIR3188, POLE3, ALAD, C9orf43, MTHFD1L, SOWAHA, LINC01559, PHLDB2, CD200, CDC42SE1, LINC01649, ADGRF4, RNA5SP451, MIR762, SOX1,
GTF2A1, GABPB2, SUMO2, RNU6-1304P, JUND, IDO2, TLCD5, MIR26B, LNCNEF, JAM2, MIR5190, BMP2K, CUL7, RPL8, MIR6850, THOC6, AMOT, UNCX, ZNF34, MRPL24, LIPE-AS1, ZNF517, MIR1275, BACE1, CEP164,
CLDN9, LINC01978, MNX1-AS1, SBF2, IQCJ-SCHIP1, HCFC1R1, RNU6-2, CCDC192, TMEM129, MIR1283-2, DNAJB8, AMIGO2, MNX1, TACC3, CPNE6, TTC31, EFNB3, DNAH2, BHLHE41, SSPN, RN7SL310P, H2BW2, RN7SL126P, ARHGEF12, ZBTB8B,
LINC01126, CLIP2, UTS2B, MCEE, MPHOSPH10, MIR5692B, TMEM259, LINC01143, SIRPA, FAM240A, VAX2, PCED1B, CECR3, ANKRD44, CCDC142, GARIN5B, MIR183, LINC02069, B9D2, INE1, TRAPPC6B, LINC00886, USP37, CNOT9, CIAO3,
EXD3, PPIF, OSBP2, ZNF554, MIR96, C20orf96, ZNF831, RNA5SP486, TBX5-AS1, RNU6-820P, TRMT44, NOXA1, NBN, DECR1, ZEB2-AS1, RNA5SP353, CCNA1, LINC02093, CUX2, TRMT112, ESRRA, PRDX5, ARX, ZEB2, RNU6-1151P,
TBX5, TMEM267, FADS1, VAT1, RND2, TACO1, NEUROD6, MIR1908, ZFTA, EEF2, SNORD37, LINC02551, TMEM190, ALCAM, GMPPA, LINC01833, SYNM, GBGT1, LINC01569, ATRNL1, NKG7, MYO7B, MLLT11, TMEM87B, CERCAM,
DAPK3, MIR6872, CETN1, CGB5, SYNDIG1L, BCL6, COL7A1, MIDN, MIR3194, PKIG, RALGDS, ITGA5, FZD7, MARCKS, HNRNPM, GJB7, UBA1, ZER1, TBC1D13, SOX17, LINC00880, SRSF4, FZD5, RASSF2, RN7SL395P,
CCDC78, HAGHL, ERGIC1, DNAJB8-AS1, C17orf75, VASP, MIR921, TRIAP1, COX6A1, GATC, PDLIM5, MIR632, ZNF207, GATA2-AS1, HSPE1, HSPE1-MOB4, MOB4, ETS2, JAKMIP2-AS1, MIR6868, BRAT1, KIF19, LEMD2, RNU6-970P, BBOX1-AS1,
RNA5SP49, SNORD38A, GMEB1, MIR6757, DSTYK, MIR7844, HSPA2, FAM168B, MIR516A1, UQCRC1, RNF181, KDM7A, ERCC1, LINC02557, LIFR, TMCC2, SLC7A5, RAB37, MIR193BHG, KDM7A-DT, RASSF10, C8B, CDK3, NCOA2, ASXL1,
PATZ1, LINC01521, LINC02373, ZNF395, RNA5SP156, SLC25A15, GJB3, LINC02159, FBF1, LINC01612, HES7, PICALM, TPBG, TLE5, MIMS2, LINC02565, TEAD3, TUSC8, HSPD1, RN7SL518P, FAM177A1, KRT13, CCRL2, LLGL2, LRP4,
OVCA2, TEX38, FBXL8, ACTR5, DCAF11, MIR548H2, DNM1, RNU6-1026P, LDB1, PPRC1, IWS1, RAB35, PLEKHN1, RNU6-135P, ST6GAL2, FOXC1, RNASE13, GGCX, VAMP8, IQCN, C1QTNF4, CKM, KLC3, CIZ1, TIMCC,
SNRPG, DGAT2, TRADD, FBXO6, PRKD3, SPSB2, LRRC23, LINC01503, JPT1, GACAT3, CCDC85B, MPPE1, CIMIP2A, ZSWIM4, GPR176, VANGL1, LINC00994, RPEL1, SMARCD1, MIR193B, CXXC5, FSCN1, SCAMP4, BCAT2, TMEM121B,
ADAT3, SMARCD3, IQCE, CTDNEP1, ELP5, RN7SKP171, LINC01993, RN7SL122P, SIX3-AS1, SV2B, SIX3, PPP1R3A, COL1A1, GATA3-AS1, GATA3, PGS1, CLEC19A, ARHGEF19, RFPL4B, LINC01664, RNU6-993P, LFNG, LINC02195, KCNK15-AS1, GABARAP,
RN7SL266P, PARVA, RMST, PROC, C14orf93, ZC3H8, KCNK15, SNORD46, MIR2392, NRL, GAS5-AS1, MIR4794, NDRG4, FAM180B, MORF4L2, KBTBD4, MIR6883, RNU6-514P, ZC3H6, SLBP, MNX1-AS2, MIR5684, NKX1-1, HAS1, CDR2L,
RN7SL176P, RN7SKP299, GEMIN7-AS1, OSCP1, HAGLROS, RN7SKP146, RN7SL282P, NTN1, BLTP3B, RNU6-20P, DCAF5, RRAGD, INPP4A, FOXF2-DT, SNX30, LSR, USF2, MYCL, RNU6-131P, CGB1, LINC02869, SLC25A28, LINC01831, RNU6-844P, PIK3R1,
MIR182, PERP, LINC02024, SNORD55, PNN, PKM, HOXD12, MORF4L2-AS1, CLDN7, IP6K3, CDCA7L, SPATA42, PIGM, NEURL4, ACAP1, KCTD11, MIR4301, ACOX3, ALOXE3, LINC00554, RPS15A, EPHB2, TPP1, RNU7-171P, LOXL4,
ADM2, ANGPT1, LINC01508, CUL3, MIR145, ADORA2B, PPP1R37, MIR4502, CATSPERZ, SEPTIN8, RNY1P7, WWC2-AS2, LINC01866, ZNF76, RIMKLB, LRRC42, TMEM37, FIBP, LOXL1, WWC2, CAPG, SH2D6, USP39, DENND4B, GATAD2B,
CCBE1, IFT25, GATA2, SHROOM1, RTN4RL1, DPH1, CACHD1, LINC02302, RN7SKP119, CHMP1B, RPS8, EPCAM, TMEM150A, CXXC5-AS1, IBA57-DT, LINC00557, PLXNA2, LINC01816, HNRNPR, RNU6-1004P, TRIM63, MIR6728, RNU7-183P, MIR6827, CASP8AP2,
MYO5B, SRP68, AKNAD1, GARIN4, AFG3L2, RCE1, ACSL1, MIR527, MIR708, IBA57, RNU6-236P, TMEM31, ZACN, MOGAT3, SLC20A1, ZNHIT1, EVX1, PPM1F, RNU7-27P, TTI2, GSX2, ZNF436-AS1, SPEN, IGF1R, MIR202,
ABCA7, MIR378H, DMPK, CNFN, UROC1, CHST13, IVNS1ABP, RNY1P8, COMTD1, SNORD13, SREK1IP1, CWC27, RNA5SP184, RBM28, DGKD, RNU5E-10P, RN7SKP238, CHMP1B-AS1, SATB2, MIR621
